Organism: Arabidopsis thaliana
Source: Gene Ontology annotations
Aspect: molecular function
Evidence codes: IDA direct assay

Genes annotated directly (1):
- EMB2016 (embryo defective 2016): enables, IDA PMID:33843075

Further genes annotated to more specific terms (5):
PFC1, FIO1, AT3G52210, MTA, AT3G20650

GO term: mRNA methyltransferase activity
Catalysis of the transfer of a methyl group from S-adenosyl-L-methionine to a nucleoside residue in an mRNA molecule.
Identifier: GO:0008174
Parent terms: is a RNA methyltransferase activity; is a S-adenosylmethionine-dependent methyltransferase activity
Child terms with annotated genes: mRNA m(6)A methyltransferase activity (2); mRNA 5'-cap (guanine-N7-)-methyltransferase activity (2); mRNA (2'-O-methyladenosine-N6-)-methyltransferase activity (1)
